Organism: Homo sapiens
Source: DisGeNET, curated associations
Class: Disease or Syndrome

Associated genes (7):
- LEP (leptin): score 0.40; CTD; 2 papers
- LEPR (leptin receptor): score 0.40; CTD; 1 papers
- MC4R (melanocortin 4 receptor): score 0.40; CTD; 2 papers
- BDNF (brain derived neurotrophic factor): score 0.33; CTD; 1 papers
- ADCY3 (adenylate cyclase 3): score 0.31; CTD; 1 papers
- KCNMA1 (potassium calcium-activated channel subfamily M alpha 1): score 0.30; CTD; 1 papers
- KSR2 (kinase suppressor of ras 2): score 0.30; CTD; 1 papers

Disease: Obesity, Morbid
UMLS: C0028756
